Gene list: 16p11 2 proximal deletion syndrome
Species: Homo sapiens
Database: Harmonizome dataset WikiPathways Pathways 2024
Link: https://www.wikipathways.org/pathways/WP4949.html
Set type: pathway
Association: protein-pathway associations from curated pathways
Measurement: association by literature curation

Genes (74):
ALDOA, ASPHD1, BPTF, C16orf54, CASP8, CCDC6, CCT2, CCT3, CCT4, CCT5, CCT6A, CCT6B, CCT7, CCT8, CDIPT, CORO1A, DOC2A, ESR1, EZR, FIMP1, GDPD3, HDAC3, HIRA, HIRIP3, IGBP1,
IGFBP3, INO80E, KCTD13, KIF22, KMT2C, KMT2D, MAP2K3, MAP2K6, MAPK3, MAZ, MSN, MVP, NFKB1, NR3C1, PAGR1, PARP4, PAXIP1, PCNA, PPARG, PPP2CA, PPP2CB, PPP2R1A, PPP2R5D, PPP4C, PPP4R1,
PPP4R2, PPP4R3A, PPP4R3B, PPP4R3C, PPP4R4, PRRT2, PTEN, QPRT, REL, SEZ6L2, SIAH1, SPN, TAOK2, TBX6, TCP1, TLCD3B, TMEM219, TP53, TRAF2, TRAF6, UNC13A, UNC13B, YPEL3, ZG16
